Organism: Homo sapiens
Source: DSigDB
Evidence: PubChem bioassay activity

Targets (21):
- APOBEC3G (apolipoprotein B mRNA editing enzyme catalytic subunit 3G): Average IC50 0.195 uM
- BAZ2B (bromodomain adjacent to zinc finger domain 2B): Potency 0.7079 uM
- BLM (BLM RecQ like helicase): Potency 0.1 uM
- CBFB (core-binding factor subunit beta): Potency 0.0316 uM; Potency 0.0891 uM
- DUSP3 (dual specificity phosphatase 3)
- EIF4G1 (eukaryotic translation initiation factor 4 gamma 1)
- EIF4H (eukaryotic translation initiation factor 4H)
- GAA (alpha glucosidase): Potency 1.5728 uM
- GALK1 (galactokinase 1): Potency 14.1254 uM
- GNAO1 (G protein subunit alpha o1)
- KMT2A (lysine methyltransferase 2A): Potency 28.1838 uM
- MCL1 (MCL1 apoptosis regulator, BCL2 family member): Absolute IC50 0.95 uM; IC50 1.52267 uM
- PABPC1 (poly(A) binding protein cytoplasmic 1)
- POLB (DNA polymerase beta): Potency 0.1778 uM
- RGS16 (regulator of G protein signaling 16): EC50_MICROM 1.67 uM
- RGS19 (regulator of G protein signaling 19): EC50_MICROM 5.73 uM
- RGS4 (regulator of G protein signaling 4): EC50_MICROM 1.03 uM
- RGS7 (regulator of G protein signaling 7): EC50_MICROM 0.6 uM
- RGS8 (regulator of G protein signaling 8)
- RUNX1 (RUNX family transcription factor 1): Potency 0.0316 uM; Potency 0.0891 uM
- USP2 (ubiquitin specific peptidase 2): Potency 0.8913 uM

Compound: Chebulinic acid
